insulinoma
Rattus norvegicus, Alliance of Genome Resources disease annotations

A pancreatic cystadenoma that is characterized by the overproduction of insulin.

Identifier: DOID:3892
Synonyms: beta-cell adenoma; beta-cell adenomas; beta-cell tumor; insulinomas; insulinoma tumor suppressor gene locus; insulin-producing tumor of islet cells
Parent terms: is a pancreatic cystadenoma; is a Islet Cell Adenoma
Evidence codes: IEA electronic annotation; IEP expression pattern

Associated genes (11):
- Tgfa (transforming growth factor alpha): marker via orthology, IEA based on TGFA (Hsa)
- Ins2 (insulin 2): implicated via orthology, IEA based on INS (Hsa)
- Cxcl12 (C-X-C motif chemokine ligand 12): marker via orthology, IEA based on CXCL12 (Hsa)
- Tgfb1 (transforming growth factor, beta 1): marker via orthology, IEA based on TGFB1 (Hsa)
- Ncam1 (neural cell adhesion molecule 1): marker via orthology, IEA based on NCAM1 (Hsa)
- Slc2a2 (solute carrier family 2 member 2): marker via orthology, IEA based on SLC2A2 (Hsa)
- Rps15 (ribosomal protein S15): marker, IEP PMID:3019805
- Ins1 (insulin 1): implicated via orthology, IEA based on INS (Hsa)
- Cux1 (cut-like homeobox 1): marker via orthology, IEA based on CUX1 (Hsa)
- Btc (betacellulin): marker via orthology, IEA based on BTC (Hsa)
- Adm (adrenomedullin): marker via orthology, IEA based on ADM (Hsa)
